Organism: Homo sapiens
Source: Harmonizome dataset DisGeNET Gene-Disease Associations
Set type: disease
Association: gene-disease associations curated from genetic association studies
Measurement: genetic association by data aggregation from genome-wide association and other genetic association studies

Genes (162):
ADIPOQ AFP AMELX AMH ANOS1 APOA1 AR ARSL ASAH1 BCL2L11 BDNF BGN BRAF BRD2 CAT CD38 CDK4 CDX2 COX8A CRP CSF2 CSF2RA CTLA4 CYP19A1 CYP21A2
DAZ1 DHX37 DMD DMRT1 DMRT2 DYNC2I2 EFHC2 EGFR EPHA2 ESR1 F2R FANCA FGF9 FOXP3 GAPDH GART GCG GCH1 GDF9 GH1 GHR GLS GNAS GRB10 H2AX
HLA-A HLA-C HLA-DRB1 HRAS IFNA1 IFNA13 IGF1 IGF2 IGFALS IGFBP3 IL3 IL3RA INPPL1 INS KDM6A KIT KRAS LGALS13 LHX9 LPA MAMLD1 MAOB MAP2K1 MAP2K2 MAP3K1
MBD2 MBL2 MCL1 MLC1 MMP1 MOGS MTHFR MTR MYO9B MYOD1 NDUFS7 NIPBL NOS2 NR0B1 NR1I2 NR3C1 NR5A1 NRAS NT5E PAICS PAPPA PCYT1A PGD PHPT1 POMC
POU5F1 PPIG PPP2R3C PTH PTPN1 PTPN11 PTPN22 RAD21 RAF1 RARRES2 RBM45 RFC1 RPS2 RPS4X RPS4Y1 RS1 SCN5A SERPING1 SHBG SHOC2 SHOX SLC4A4 SLC52A2 SLC6A8 SMC1A
SMC3 SOCS2 SOD1 SOD2 SOS1 SOS2 SOX3 SOX8 SOX9 SPIDR SRD5A2 SRY SSRP1 STAR STATH SULT2A1 TG TIMP1 TIMP3 TNFRSF11B TP53 TPO TSHB TSHR TYMS
USP9X UTY VAMP7 VDR VEGFA VWF WT1 XIAP ZFAT ZFPM2 ZFX ZFY

Set: Turner Syndrome
No OMIM mapping, confirmed by DO. [LS]. (Human Disease Ontology, DOID_3491)
Link: https://www.disgenet.org/browser/0/1/0/C0041408
